Organism: Homo sapiens
Source: Enrichr library GWAS Catalog 2025
Set type: genes mapped to variants associated with a trait
Resource: https://www.ebi.ac.uk/gwas

Genes (10):
CADM3, CLGN, CRP, DRD2, ELMOD2, FCER1A, MKI67, OR10J1, PTPRE, ZNF536

Gene set: SELECT BIOMARKER TRAITS
